Organism: Bos taurus
Source: Gene Ontology annotations
Aspect: biological process
Evidence codes: IBA biological aspect of ancestor

Genes annotated directly (1):
- LYN (LYN proto-oncogene, Src family tyrosine kinase): involved in, IBA

Further genes annotated to more specific terms (1):
AIRE

GO term: tolerance induction to self antigen
Tolerance induction directed at self antigens.
Identifier: GO:0002513
Parent terms: is a tolerance induction
Child terms with annotated genes: central tolerance induction to self antigen (1)
